Organism: Homo sapiens
Source: miEAA, GO Annotations indirect mature

microRNAs (819):
hsa-let-7a-3p, hsa-let-7a-5p, hsa-let-7b-3p, hsa-let-7b-5p, hsa-let-7c-5p, hsa-let-7d-5p, hsa-let-7e-5p, hsa-let-7f-1-3p, hsa-let-7f-2-3p, hsa-let-7f-5p, hsa-let-7g-5p, hsa-let-7i-5p, hsa-miR-1-3p, hsa-miR-100-5p, hsa-miR-101-3p, hsa-miR-103a-3p, hsa-miR-103b, hsa-miR-106a-3p, hsa-miR-106a-5p, hsa-miR-106b-3p, hsa-miR-106b-5p, hsa-miR-10a-3p, hsa-miR-10a-5p, hsa-miR-10b-5p, hsa-miR-1183,
hsa-miR-1185-1-3p, hsa-miR-1185-2-3p, hsa-miR-1193, hsa-miR-1200, hsa-miR-1207-3p, hsa-miR-1207-5p, hsa-miR-1208, hsa-miR-122-5p, hsa-miR-1224-3p, hsa-miR-1228-3p, hsa-miR-1233-5p, hsa-miR-1244, hsa-miR-1249-5p, hsa-miR-1251-5p, hsa-miR-1252-5p, hsa-miR-1255a, hsa-miR-1255b-5p, hsa-miR-125a-5p, hsa-miR-125b-5p, hsa-miR-126-3p, hsa-miR-126-5p, hsa-miR-1260a, hsa-miR-1260b, hsa-miR-1266-3p, hsa-miR-1267,
hsa-miR-1268a, hsa-miR-1268b, hsa-miR-1273h-5p, hsa-miR-1277-3p, hsa-miR-1277-5p, hsa-miR-1278, hsa-miR-1279, hsa-miR-128-3p, hsa-miR-129-5p, hsa-miR-1297, hsa-miR-1298-5p, hsa-miR-1301-3p, hsa-miR-1302, hsa-miR-1304-3p, hsa-miR-1307-3p, hsa-miR-130a-3p, hsa-miR-130b-3p, hsa-miR-130b-5p, hsa-miR-132-3p, hsa-miR-1321, hsa-miR-1323, hsa-miR-1324, hsa-miR-134-3p, hsa-miR-134-5p, hsa-miR-1343-5p,
hsa-miR-136-5p, hsa-miR-138-1-3p, hsa-miR-140-3p, hsa-miR-140-5p, hsa-miR-141-5p, hsa-miR-142-3p, hsa-miR-142-5p, hsa-miR-143-3p, hsa-miR-143-5p, hsa-miR-144-3p, hsa-miR-145-3p, hsa-miR-145-5p, hsa-miR-146a-3p, hsa-miR-146a-5p, hsa-miR-1470, hsa-miR-147a, hsa-miR-148a-3p, hsa-miR-148a-5p, hsa-miR-149-3p, hsa-miR-149-5p, hsa-miR-150-5p, hsa-miR-154-3p, hsa-miR-155-5p, hsa-miR-15a-5p, hsa-miR-15b-5p,
hsa-miR-16-5p, hsa-miR-17-5p, hsa-miR-181a-2-3p, hsa-miR-181a-5p, hsa-miR-181b-2-3p, hsa-miR-181b-3p, hsa-miR-1827, hsa-miR-183-3p, hsa-miR-183-5p, hsa-miR-184, hsa-miR-185-3p, hsa-miR-185-5p, hsa-miR-186-3p, hsa-miR-186-5p, hsa-miR-188-5p, hsa-miR-18a-3p, hsa-miR-18a-5p, hsa-miR-18b-3p, hsa-miR-18b-5p, hsa-miR-1909-3p, hsa-miR-190a-3p, hsa-miR-190a-5p, hsa-miR-190b-5p, hsa-miR-1910-3p, hsa-miR-1914-5p,
hsa-miR-192-3p, hsa-miR-192-5p, hsa-miR-193b-3p, hsa-miR-193b-5p, hsa-miR-194-5p, hsa-miR-195-5p, hsa-miR-196a-3p, hsa-miR-196a-5p, hsa-miR-196b-5p, hsa-miR-197-3p, hsa-miR-199a-3p, hsa-miR-199a-5p, hsa-miR-19a-3p, hsa-miR-19b-3p, hsa-miR-200a-3p, hsa-miR-200b-3p, hsa-miR-203a-3p, hsa-miR-203b-3p, hsa-miR-204-3p, hsa-miR-204-5p, hsa-miR-205-5p, hsa-miR-206, hsa-miR-20a-5p, hsa-miR-20b-3p, hsa-miR-20b-5p,
hsa-miR-21-5p, hsa-miR-211-5p, hsa-miR-2110, hsa-miR-2114-3p, hsa-miR-2115-3p, hsa-miR-2115-5p, hsa-miR-212-3p, hsa-miR-212-5p, hsa-miR-214-3p, hsa-miR-215-5p, hsa-miR-216b-3p, hsa-miR-216b-5p, hsa-miR-218-5p, hsa-miR-2276-5p, hsa-miR-2277-3p, hsa-miR-23a-3p, hsa-miR-23b-5p, hsa-miR-24-1-5p, hsa-miR-24-3p, hsa-miR-2467-5p, hsa-miR-25-5p, hsa-miR-2682-3p, hsa-miR-26a-5p, hsa-miR-26b-5p, hsa-miR-27a-3p,
hsa-miR-27a-5p, hsa-miR-27b-3p, hsa-miR-28-3p, hsa-miR-28-5p, hsa-miR-296-3p, hsa-miR-29a-3p, hsa-miR-29b-1-5p, hsa-miR-29b-3p, hsa-miR-29c-3p, hsa-miR-300, hsa-miR-301a-3p, hsa-miR-301a-5p, hsa-miR-301b-3p, hsa-miR-301b-5p, hsa-miR-302a-3p, hsa-miR-302a-5p, hsa-miR-302b-3p, hsa-miR-302c-3p, hsa-miR-302d-3p, hsa-miR-302e, hsa-miR-302f, hsa-miR-3065-5p, hsa-miR-30a-5p, hsa-miR-30b-3p, hsa-miR-30c-5p,
hsa-miR-31-3p, hsa-miR-31-5p, hsa-miR-3117-5p, hsa-miR-3120-5p, hsa-miR-3122, hsa-miR-3125, hsa-miR-3127-3p, hsa-miR-3130-3p, hsa-miR-3131, hsa-miR-3135b, hsa-miR-3136-3p, hsa-miR-3136-5p, hsa-miR-3150a-3p, hsa-miR-3150b-3p, hsa-miR-3153, hsa-miR-3157-3p, hsa-miR-3157-5p, hsa-miR-3160-3p, hsa-miR-3163, hsa-miR-3170, hsa-miR-3175, hsa-miR-3176, hsa-miR-3183, hsa-miR-3185, hsa-miR-3187-3p,
hsa-miR-3188, hsa-miR-3192-3p, hsa-miR-3192-5p, hsa-miR-3199, hsa-miR-32-3p, hsa-miR-3201, hsa-miR-320a-3p, hsa-miR-320b, hsa-miR-323a-3p, hsa-miR-324-5p, hsa-miR-326, hsa-miR-329-3p, hsa-miR-330-5p, hsa-miR-331-3p, hsa-miR-335-5p, hsa-miR-33a-3p, hsa-miR-33a-5p, hsa-miR-340-3p, hsa-miR-340-5p, hsa-miR-342-3p, hsa-miR-345-5p, hsa-miR-34a-5p, hsa-miR-34b-3p, hsa-miR-3529-3p, hsa-miR-3605-5p,
hsa-miR-3609, hsa-miR-361-5p, hsa-miR-3612, hsa-miR-3613-3p, hsa-miR-3614-3p, hsa-miR-3614-5p, hsa-miR-3616-5p, hsa-miR-362-3p, hsa-miR-3622b-5p, hsa-miR-3652, hsa-miR-365a-5p, hsa-miR-365b-5p, hsa-miR-3660, hsa-miR-3666, hsa-miR-3672, hsa-miR-3685, hsa-miR-3689a-3p, hsa-miR-3689b-3p, hsa-miR-3689c, hsa-miR-369-3p, hsa-miR-370-5p, hsa-miR-371a-5p, hsa-miR-371b-3p, hsa-miR-371b-5p, hsa-miR-372-3p,
hsa-miR-372-5p, hsa-miR-373-3p, hsa-miR-373-5p, hsa-miR-374a-3p, hsa-miR-374b-3p, hsa-miR-375-3p, hsa-miR-376a-3p, hsa-miR-377-3p, hsa-miR-377-5p, hsa-miR-378a-3p, hsa-miR-379-3p, hsa-miR-380-3p, hsa-miR-381-3p, hsa-miR-384, hsa-miR-3909, hsa-miR-3912-5p, hsa-miR-3913-5p, hsa-miR-3916, hsa-miR-3921, hsa-miR-3922-3p, hsa-miR-3927-3p, hsa-miR-3927-5p, hsa-miR-3929, hsa-miR-3936, hsa-miR-3938,
hsa-miR-3939, hsa-miR-3941, hsa-miR-3944-5p, hsa-miR-3973, hsa-miR-3974, hsa-miR-3975, hsa-miR-3977, hsa-miR-409-3p, hsa-miR-411-3p, hsa-miR-423-3p, hsa-miR-423-5p, hsa-miR-424-5p, hsa-miR-425-3p, hsa-miR-425-5p, hsa-miR-4252, hsa-miR-4253, hsa-miR-4255, hsa-miR-4261, hsa-miR-4263, hsa-miR-4268, hsa-miR-4269, hsa-miR-4270, hsa-miR-4271, hsa-miR-4272, hsa-miR-4275,
hsa-miR-4276, hsa-miR-4277, hsa-miR-4279, hsa-miR-4284, hsa-miR-4286, hsa-miR-4287, hsa-miR-4290, hsa-miR-4295, hsa-miR-4297, hsa-miR-4298, hsa-miR-4301, hsa-miR-4306, hsa-miR-4310, hsa-miR-4311, hsa-miR-4312, hsa-miR-4314, hsa-miR-4320, hsa-miR-4324, hsa-miR-4327, hsa-miR-433-5p, hsa-miR-4420, hsa-miR-4421, hsa-miR-4430, hsa-miR-4433a-3p, hsa-miR-4435,
hsa-miR-4438, hsa-miR-4439, hsa-miR-4441, hsa-miR-4448, hsa-miR-4452, hsa-miR-4458, hsa-miR-4465, hsa-miR-4468, hsa-miR-4469, hsa-miR-4474-3p, hsa-miR-4477a, hsa-miR-4477b, hsa-miR-4478, hsa-miR-4487, hsa-miR-4490, hsa-miR-4495, hsa-miR-4496, hsa-miR-449b-3p, hsa-miR-4500, hsa-miR-4502, hsa-miR-450a-1-3p, hsa-miR-450a-2-3p, hsa-miR-4510, hsa-miR-4512, hsa-miR-4513,
hsa-miR-4514, hsa-miR-451a, hsa-miR-451b, hsa-miR-452-5p, hsa-miR-4522, hsa-miR-4524a-5p, hsa-miR-4524b-5p, hsa-miR-4526, hsa-miR-4533, hsa-miR-454-3p, hsa-miR-454-5p, hsa-miR-455-3p, hsa-miR-4638-5p, hsa-miR-4639-3p, hsa-miR-4639-5p, hsa-miR-4643, hsa-miR-4644, hsa-miR-4645-5p, hsa-miR-4646-5p, hsa-miR-4649-3p, hsa-miR-4650-3p, hsa-miR-4652-3p, hsa-miR-4653-5p, hsa-miR-466, hsa-miR-4660,
hsa-miR-4662a-5p, hsa-miR-4666a-3p, hsa-miR-4667-3p, hsa-miR-4668-3p, hsa-miR-4668-5p, hsa-miR-4672, hsa-miR-4673, hsa-miR-4675, hsa-miR-4676-3p, hsa-miR-4680-5p, hsa-miR-4684-5p, hsa-miR-4685-3p, hsa-miR-4686, hsa-miR-4689, hsa-miR-4691-3p, hsa-miR-4691-5p, hsa-miR-4692, hsa-miR-4695-3p, hsa-miR-4695-5p, hsa-miR-4696, hsa-miR-4700-3p, hsa-miR-4701-5p, hsa-miR-4703-3p, hsa-miR-4704-5p, hsa-miR-4707-5p,
hsa-miR-4708-5p, hsa-miR-4711-3p, hsa-miR-4713-5p, hsa-miR-4714-3p, hsa-miR-4720-3p, hsa-miR-4722-5p, hsa-miR-4723-3p, hsa-miR-4723-5p, hsa-miR-4725-3p, hsa-miR-4728-5p, hsa-miR-4735-5p, hsa-miR-4739, hsa-miR-4740-5p, hsa-miR-4741, hsa-miR-4743-3p, hsa-miR-4747-5p, hsa-miR-4753-5p, hsa-miR-4755-3p, hsa-miR-4755-5p, hsa-miR-4756-5p, hsa-miR-4757-5p, hsa-miR-4761-3p, hsa-miR-4762-3p, hsa-miR-4763-3p, hsa-miR-4768-3p,
hsa-miR-4770, hsa-miR-4774-5p, hsa-miR-4775, hsa-miR-4779, hsa-miR-4781-3p, hsa-miR-4784, hsa-miR-4786-5p, hsa-miR-4788, hsa-miR-4789-5p, hsa-miR-4791, hsa-miR-4793-3p, hsa-miR-4795-3p, hsa-miR-4795-5p, hsa-miR-4796-3p, hsa-miR-4804-3p, hsa-miR-483-5p, hsa-miR-484, hsa-miR-485-5p, hsa-miR-486-3p, hsa-miR-486-5p, hsa-miR-487a-3p, hsa-miR-487b-3p, hsa-miR-489-3p, hsa-miR-491-5p, hsa-miR-494-3p,
hsa-miR-495-5p, hsa-miR-496, hsa-miR-497-5p, hsa-miR-498-5p, hsa-miR-499a-3p, hsa-miR-499b-3p, hsa-miR-5000-5p, hsa-miR-5003-5p, hsa-miR-5004-5p, hsa-miR-5006-3p, hsa-miR-5006-5p, hsa-miR-5007-3p, hsa-miR-5007-5p, hsa-miR-5011-5p, hsa-miR-503-3p, hsa-miR-503-5p, hsa-miR-504-3p, hsa-miR-504-5p, hsa-miR-5047, hsa-miR-505-3p, hsa-miR-506-3p, hsa-miR-5089-3p, hsa-miR-5089-5p, hsa-miR-510-5p, hsa-miR-513a-5p,
hsa-miR-514a-3p, hsa-miR-514a-5p, hsa-miR-514b-3p, hsa-miR-515-5p, hsa-miR-516a-3p, hsa-miR-516b-3p, hsa-miR-517-5p, hsa-miR-5186, hsa-miR-5189-3p, hsa-miR-518d-5p, hsa-miR-518e-5p, hsa-miR-518f-5p, hsa-miR-5190, hsa-miR-5196-5p, hsa-miR-519a-3p, hsa-miR-519a-5p, hsa-miR-519b-3p, hsa-miR-519b-5p, hsa-miR-519c-3p, hsa-miR-519c-5p, hsa-miR-519d-3p, hsa-miR-519e-5p, hsa-miR-520a-3p, hsa-miR-520b-3p, hsa-miR-520c-3p,
hsa-miR-520c-5p, hsa-miR-520d-3p, hsa-miR-520e-3p, hsa-miR-520f-3p, hsa-miR-520g-3p, hsa-miR-520g-5p, hsa-miR-520h, hsa-miR-522-5p, hsa-miR-523-5p, hsa-miR-526a-5p, hsa-miR-526b-3p, hsa-miR-526b-5p, hsa-miR-532-3p, hsa-miR-532-5p, hsa-miR-541-3p, hsa-miR-544b, hsa-miR-545-3p, hsa-miR-548a-3p, hsa-miR-548ac, hsa-miR-548ah-5p, hsa-miR-548ao-5p, hsa-miR-548ar-3p, hsa-miR-548as-3p, hsa-miR-548av-3p, hsa-miR-548av-5p,
hsa-miR-548ax, hsa-miR-548az-3p, hsa-miR-548az-5p, hsa-miR-548bb-3p, hsa-miR-548c-3p, hsa-miR-548d-3p, hsa-miR-548e-3p, hsa-miR-548e-5p, hsa-miR-548f-3p, hsa-miR-548g-3p, hsa-miR-548h-3p, hsa-miR-548k, hsa-miR-548s, hsa-miR-548t-5p, hsa-miR-548z, hsa-miR-550a-3p, hsa-miR-550a-5p, hsa-miR-5571-5p, hsa-miR-558, hsa-miR-5581-3p, hsa-miR-5581-5p, hsa-miR-5582-3p, hsa-miR-5582-5p, hsa-miR-5583-3p, hsa-miR-5585-5p,
hsa-miR-5587-3p, hsa-miR-5590-3p, hsa-miR-564, hsa-miR-5680, hsa-miR-5682, hsa-miR-5690, hsa-miR-5692a, hsa-miR-5693, hsa-miR-5697, hsa-miR-5698, hsa-miR-5699-3p, hsa-miR-5700, hsa-miR-5702, hsa-miR-573, hsa-miR-576-5p, hsa-miR-578, hsa-miR-580-5p, hsa-miR-584-3p, hsa-miR-584-5p, hsa-miR-585-3p, hsa-miR-588, hsa-miR-589-3p, hsa-miR-590-3p, hsa-miR-590-5p, hsa-miR-593-3p,
hsa-miR-602, hsa-miR-603, hsa-miR-606, hsa-miR-6069, hsa-miR-6072, hsa-miR-6076, hsa-miR-6077, hsa-miR-6085, hsa-miR-6086, hsa-miR-6088, hsa-miR-611, hsa-miR-6124, hsa-miR-6127, hsa-miR-6129, hsa-miR-6130, hsa-miR-6133, hsa-miR-6134, hsa-miR-615-3p, hsa-miR-616-5p, hsa-miR-619-5p, hsa-miR-623, hsa-miR-624-3p, hsa-miR-629-3p, hsa-miR-642a-5p, hsa-miR-643,
hsa-miR-646, hsa-miR-6499-3p, hsa-miR-650, hsa-miR-6500-3p, hsa-miR-6501-5p, hsa-miR-6503-3p, hsa-miR-6504-3p, hsa-miR-6506-5p, hsa-miR-6507-5p, hsa-miR-6508-5p, hsa-miR-6509-3p, hsa-miR-651-3p, hsa-miR-6511a-5p, hsa-miR-6512-3p, hsa-miR-6513-3p, hsa-miR-6513-5p, hsa-miR-6516-5p, hsa-miR-652-3p, hsa-miR-654-5p, hsa-miR-655-3p, hsa-miR-656-3p, hsa-miR-658, hsa-miR-660-3p, hsa-miR-664a-3p, hsa-miR-665,
hsa-miR-668-3p, hsa-miR-6715b-5p, hsa-miR-6720-5p, hsa-miR-6721-5p, hsa-miR-6722-3p, hsa-miR-6730-5p, hsa-miR-6731-5p, hsa-miR-6733-5p, hsa-miR-6734-3p, hsa-miR-6739-5p, hsa-miR-6741-3p, hsa-miR-6742-5p, hsa-miR-6744-3p, hsa-miR-6746-5p, hsa-miR-6747-3p, hsa-miR-6748-3p, hsa-miR-6749-3p, hsa-miR-6752-3p, hsa-miR-6754-5p, hsa-miR-6755-3p, hsa-miR-6756-3p, hsa-miR-6758-3p, hsa-miR-6758-5p, hsa-miR-6760-3p, hsa-miR-6760-5p,
hsa-miR-6763-3p, hsa-miR-6763-5p, hsa-miR-6764-3p, hsa-miR-6767-3p, hsa-miR-6768-3p, hsa-miR-6769b-3p, hsa-miR-6770-5p, hsa-miR-6771-5p, hsa-miR-6772-3p, hsa-miR-6773-3p, hsa-miR-6777-3p, hsa-miR-6778-5p, hsa-miR-6779-5p, hsa-miR-6780a-3p, hsa-miR-6780a-5p, hsa-miR-6780b-5p, hsa-miR-6781-3p, hsa-miR-6785-5p, hsa-miR-6786-3p, hsa-miR-6789-3p, hsa-miR-6791-3p, hsa-miR-6792-3p, hsa-miR-6797-3p, hsa-miR-6797-5p, hsa-miR-6799-5p,
hsa-miR-6800-3p, hsa-miR-6805-5p, hsa-miR-6807-5p, hsa-miR-6808-3p, hsa-miR-6808-5p, hsa-miR-6810-5p, hsa-miR-6812-3p, hsa-miR-6813-5p, hsa-miR-6814-5p, hsa-miR-6817-3p, hsa-miR-6818-3p, hsa-miR-6818-5p, hsa-miR-6819-3p, hsa-miR-6823-3p, hsa-miR-6824-3p, hsa-miR-6825-5p, hsa-miR-6827-3p, hsa-miR-6827-5p, hsa-miR-6829-3p, hsa-miR-6831-5p, hsa-miR-6832-3p, hsa-miR-6834-3p, hsa-miR-6838-5p, hsa-miR-6840-3p, hsa-miR-6845-3p,
hsa-miR-6846-3p, hsa-miR-6849-3p, hsa-miR-6853-5p, hsa-miR-6855-3p, hsa-miR-6855-5p, hsa-miR-6856-5p, hsa-miR-6857-3p, hsa-miR-6857-5p, hsa-miR-6858-5p, hsa-miR-6859-3p, hsa-miR-6859-5p, hsa-miR-6861-3p, hsa-miR-6862-5p, hsa-miR-6864-3p, hsa-miR-6867-3p, hsa-miR-6869-5p, hsa-miR-6870-3p, hsa-miR-6870-5p, hsa-miR-6871-3p, hsa-miR-6872-3p, hsa-miR-6873-3p, hsa-miR-6873-5p, hsa-miR-6877-3p, hsa-miR-6877-5p, hsa-miR-6878-3p,
hsa-miR-6881-3p, hsa-miR-6883-3p, hsa-miR-6883-5p, hsa-miR-6884-5p, hsa-miR-6885-3p, hsa-miR-6886-3p, hsa-miR-6887-3p, hsa-miR-6888-3p, hsa-miR-6888-5p, hsa-miR-6889-3p, hsa-miR-6891-3p, hsa-miR-6892-3p, hsa-miR-6893-5p, hsa-miR-6894-5p, hsa-miR-6895-3p, hsa-miR-7-1-3p, hsa-miR-7-2-3p, hsa-miR-708-5p, hsa-miR-7106-5p, hsa-miR-7108-5p, hsa-miR-7110-3p, hsa-miR-7111-3p, hsa-miR-7111-5p, hsa-miR-7113-3p, hsa-miR-7114-5p,
hsa-miR-7151-3p, hsa-miR-7152-5p, hsa-miR-7155-3p, hsa-miR-7157-5p, hsa-miR-7158-3p, hsa-miR-7160-5p, hsa-miR-7162-5p, hsa-miR-744-5p, hsa-miR-765, hsa-miR-766-3p, hsa-miR-769-3p, hsa-miR-769-5p, hsa-miR-7706, hsa-miR-7849-3p, hsa-miR-7856-5p, hsa-miR-7973, hsa-miR-802, hsa-miR-8052, hsa-miR-8054, hsa-miR-8055, hsa-miR-8057, hsa-miR-8063, hsa-miR-8064, hsa-miR-8067, hsa-miR-8085,
hsa-miR-8485, hsa-miR-873-3p, hsa-miR-877-3p, hsa-miR-887-5p, hsa-miR-888-3p, hsa-miR-892c-3p, hsa-miR-9-3p, hsa-miR-92b-3p, hsa-miR-93-3p, hsa-miR-93-5p, hsa-miR-933, hsa-miR-937-5p, hsa-miR-938, hsa-miR-939-5p, hsa-miR-940, hsa-miR-942-5p, hsa-miR-944, hsa-miR-98-3p, hsa-miR-98-5p

microRNA set: phosphatase binding (GO:0019902)
